Phenotype: wing margin
Species: Drosophila melanogaster
Database: FlyBase phenotype annotations (phenotypic class, or the anatomical structure affected)
Description: The border or edge of the wing. It separates the dorsal and ventral compartments.
Identifier: FBbt:00005378
Parent terms: is a region of integument; part of wing
Child terms with annotated genes: triple row of wing sensilla (40); double row of wing sensilla (15); twin sensillum of margin 1 (2); twin sensillum of margin 2 (2); wing blade dorsal compartment (44); wing blade ventral compartment (36); section of wing margin (114); wing blade anterior compartment (16); wing blade posterior compartment (19)

Genes whose perturbation gives this phenotype (98):
- Chi (Chip): Chi<e5.5> (somatic clone) PMID:10862744; Chi<M4> (ectopic) PMID:9843490; Chi<e5.5> (ectopic, somatic clone) PMID:10862744
- mor (moira): mor<4> (somatic clone) PMID:9256357; mor<2> (somatic clone) PMID:9256357; mor<1> (somatic clone) PMID:9256357
- gammaTub23C (gamma-Tubulin at 23C): γTub23C<Pl-2> PMID:18780727
- Catsup (Catecholamines up): Catsup<47> (somatic clone) PMID:23785054
- smo (smoothened): smo<3> (somatic clone) PMID:12702686
- Snx3 (Sorting nexin 3): Snx3<1> (somatic clone) PMID:22041890
- rumi (rumi): rumi<unspecified> (somatic clone, temperature conditional) PMID:18243100; rumi<Δ26> (somatic clone, heat sensitive) PMID:21949356; rumi<44> (somatic clone, heat sensitive) PMID:21949356
- tws (twins): tws<j11C8> (somatic clone) PMID:14973271
- fng (fringe): fng<D4> PMID:12421697; fng<13> (ectopic, somatic clone) PMID:10862744
- Trf2 (TATA box binding protein-related factor 2): Trf2<P1> (posterior) PMID:17015475
- Med (Medea): Med<adro> (cell non-autonomous, somatic clone) PMID:15509768
- sd (scalloped): sd<UCI> PMID:6788628; sd<2> PMID:1706292; sd<ETX4> PMID:22041576; 2 more
- sfl (sulfateless): sfl<03844> (somatic clone) PMID:11092814
- sno (strawberry notch): sno<71e3> PMID:9171377; sno<71e3> PMID:12230979
- heph (hephaestus): heph<03429> (somatic clone) PMID:12421697; heph<j11B9> (ectopic, somatic clone) PMID:12421697; heph<03429> (ectopic, somatic clone) PMID:12421697; 1 more
- tsh (teashirt): tsh<A3-2-66> PMID:16648592
- Tsc1 (Tsc1): Tsc1<455> (somatic clone)
- Hipk (Homeodomain interacting protein kinase): Hipk<4> (somatic clone) PMID:19088090
- Pearl (Pearl): Pearl<1> (heat sensitive)
- Gug (Grunge): Gug<unspecified> (somatic clone) PMID:11792320
- PDZ-GEF (PDZ domain-containing guanine nucleotide exchange factor): PDZ-GEF<k13720> PMID:12370312
- Ero1L (Endoplasmic reticulum oxidoreductin-1-like): Ero1L<335QRS> PMID:18809725
- Galphao (G protein alpha subunit o): Gαo<007> (somatic clone) PMID:15652486
- gwl (greatwall): gwl<Sr3> PMID:17997611
- ebi (ebi): ebi<unspecified> PMID:22041576
- frc (fringe connection): frc<R9> (ectopic, somatic clone) PMID:11533661; frc<unspecified> (anterior, ectopic, somatic clone) PMID:11533660
- Nct (Nicastrin): Nct<R46> (somatic clone) PMID:11781576; Nct<agro> (somatic clone) PMID:11782316; Nct<A7> (somatic clone) PMID:11782315
- Pgcl (Pepsinogen C-like): Pgcl<1> (somatic clone) PMID:24403181
- hay (haywire): hay<nc2> PMID:12221129
- dally (division abnormally delayed): dally<gem> PMID:36897575; dally<gem> PMID:20637191
- cg (combgap): cg<1> (anterior) PMID:10976041
- wg (wingless): wg<Ubx.PD> (ectopic) PMID:8575321
- mir-9a (mir-9a stem loop): mir-9a<J22> (posterior) PMID:19915559; mir-9a<J22> PMID:19162004
- sotv (sister of tout-velu): sotv<44> (somatic clone) PMID:14998928; sotv<1.8.1> (somatic clone) PMID:15056609
- ci (cubitus interruptus): ci<D> (posterior) PMID:9832527
- Bx (Beadex): Bx<2> PMID:24566770; Bx<D128> PMID:19162004; Bx<1> PMID:15147766; 6 more
- Sulf1 (Sulfated): Sulf1<Δ1> PMID:21305649
- Utx (Utx histone demethylase): Utx<f01321> PMID:20212086
- Mo25 (Mo25): Mo25<00274> (somatic clone) PMID:15975907
- osa (osa): osa<308> (cell autonomous, somatic clone) PMID:19306864
- pygo (pygopus): pygo<10> (somatic clone) PMID:12015286; pygo<S28> (somatic clone) PMID:11988739
- sbb (scribbler): sbb<6> (somatic clone) PMID:18202376
- botv (brother of tout-velu): botv<103> (somatic clone) PMID:14998928
- hh (hedgehog): hh<Mrt> PMID:11102373
- Vha100-4 (Vacuolar H[+] ATPase 100kD subunit 4): Vha100-4<D4> (somatic clone) PMID:32754202
- E(smoDN)G: E(smoDN)G<unspecified> (somatic clone) PMID:15744048
- gcm (glial cells missing): gcm<rA87> PMID:8565824
- ds (dachsous): ds<38k> (anterior, ectopic) PMID:15175250
- l(3)95Ee: l(3)95Ee<4454> (somatic clone)
- crb (crumbs): crb<11A22> (cell autonomous, somatic clone) PMID:16440003
- SMC3 (Structural maintenance of chromosomes 3): SMC3<1> (somatic clone) PMID:22563761
- Vha44 (Vacuolar H[+] ATPase 44kD subunit): Vha44<KG00915> (somatic clone) PMID:32754202; Vha44<k05440> (somatic clone) PMID:32754202
- Elp6 (Elongator complex protein 6): Elp6<2> PMID:20473032; Elp6<2>
- dx (deltex): dx<152> PMID:38785929; dx<S1M> PMID:16284625
- crm (cramped): crm<32> (temperature conditional) PMID:21283785
- put (punt): put<62> (ectopic) PMID:8700205
- cutlet (cutlet): cutlet<unspecified> (posterior) PMID:11161570; cutlet<unspecified> PMID:11161570
- Notum (notum): Notum<I6> PMID:21305649
- Delta (delta): Delta<K2R-HA> PMID:37974242
- Dll (Distal-less): Dll<17> (somatic clone) PMID:9303541
- Stp-2 (Strapped on 2): Stp-2<1> (male)
- Ser (Serrate): Ser<Bd-3> PMID:23840889; Ser<1> PMID:23459941; Ser<1> PMID:20212086; 1 more
- MED26 (Mediator complex subunit 26): MED26<MB00704> (somatic clone) PMID:24820420
- coro (Coronin): coro<ex11> PMID:15090595
- tkv (thickveins): tkv<5> (ectopic) PMID:8700205
- vri (vrille): vri<5R7.2> (somatic clone) PMID:12835382; vri<k05901> (anterior, somatic clone) PMID:12835382
- Hsc70-4 (Heat shock protein 70 cognate 4): Hsc70-4<195> PMID:10569241
- mora (morgana): mora<4437> (somatic clone)
- pins (partner of inscuteable): pins<Δ50> PMID:16617104
- Stp-1 (Strapped on 1): Stp-1<1> (male)
- hyx (hyrax): hyx<EY06898> (somatic clone) PMID:16630820; hyx<2> (somatic clone) PMID:16630820
- mam (mastermind): mam<10> (somatic clone) PMID:10545243; mam<unspecified> (somatic clone) PMID:9136017; mam<EY01790> (somatic clone) PMID:33993981; 4 more
- sw (short wing): sw<1> PMID:24803657; sw<1> PMID:12454067
- rag (ragged): rag<1>
- l(3)95Ed: l(3)95Ed<4532> (somatic clone); l(3)95Ed<4378> (somatic clone)
- Dr (Drop): Dr<Δ68> (anterior, dorsal, somatic clone) PMID:11546743
- hth (homothorax): hth<Meis1-P2> (ectopic, posterior) PMID:10704395
- ttv (tout-velu): ttv<02055> (somatic clone) PMID:15056609; ttv<63> (somatic clone) PMID:14998928
- jumu (jumeau): jumu<D631> (posterior) PMID:10940625
- O-fut1 (O-fucosyltransferase 1): Ofut1<4R6> (somatic clone) PMID:12917292
- bai (baiser): bai<G8545> PMID:26002470
- Trl (Trithorax-like): Trl<Hsp83.GAGA.lacZ> PMID:11713290
- Dsor1 (Downstream of raf1): Dsor1<K8C13> (somatic clone) PMID:26542023
- Smr (Smrter): Smr<G0060> (somatic clone) PMID:23213409
- Fkbp14 (FK506-binding protein 14): Fkbp14<D58> (pharate adult stage) PMID:23318643
- Taf9 (TBP-associated factor 9): Taf9<190> (somatic clone) PMID:25015288
- ap (apterous): ap<Xa> PMID:20730086
- stg (string): stg<hs.PE3> PMID:8876197
- dop (drop out): dop<1> PMID:24803657
- CycE (Cyclin E): CycE<hs.PO> PMID:8876197
- ct (cut): ct<6> PMID:21194420; ct<6> PMID:18369369; ct<6> PMID:21900273; 9 more
- br (broad): br<npr-3> (somatic clone) PMID:16267093
- kuz (kuzbanian): kuz<H143> (somatic clone) PMID:9428413
- ash2 (absent, small, or homeotic discs 2): ash2<S112411> (posterior) PMID:12068954
- N (Notch): N<55e11> (distal) PMID:38885804; N<60g11> (heat sensitive) PMID:12897132; N<60g11> (somatic clone) PMID:12897132; 32 more
- ptc (patched): ptc<Conf-1> PMID:11112325
- E(To)9 (E(To)9): E(To)9<9> PMID:11454766
- Vps35 (Vacuolar protein sorting 35): Vps35<MH20> (somatic clone) PMID:18193037

Further genes annotated to more specific terms (113):
3N5 ab ac ara Arf6 arm arr Axn baz boca borr Bre1 capt Cdk1 cos cp cype da Dcr-1 Ddc dgo Dipr dlp Dlw dpp
dsh dve E(z) elA en En(en)eg-1 frtz fry fu fy fz fz2 Gart gbb gig Gp150 grh gro H hry Irk2 jagn jing ken klu
kn l(2)gl lgs lilli lqf meru mew mir-14 mys neur noi nub numb Orc4 Orct2 pan pb pcm peg Pfas ph-d ph-p pk Pka-C1 Pkn
Poxn ppan ppo Psc Psn Pten r Ras64B salm saw sax sc sens sgg sgl shi shn sina slmb sona spen Ssdp stan Stat92E Su(H)
TBPH tup Ubx ultA usp Usp47 Vang vg Vno vvl wls Wnk Wnt6
